Organism: Candida albicans SC5314
Source: Gene Ontology annotations
Aspect: biological process
Evidence codes: IEA electronic annotation

Genes annotated directly (2):
- PMR1 (Ca(2+)/Mn(2+)-transporting P-type ATPase): acts upstream of or within, IEA
- VAN1 (Van1p): acts upstream of or within, IEA

GO term: mannose biosynthetic process
The chemical reactions and pathways resulting in the formation of mannose, the aldohexose manno-hexose, the C-2 epimer of glucose.
Identifier: GO:0019307
Synonyms: mannose anabolism; mannose biosynthesis; mannose formation; mannose synthesis
Parent terms: is a mannose metabolic process; is a hexose biosynthetic process
